Disease: interstitial lung disease 1
Species: Homo sapiens
Database: GenCC gene-disease validity submissions
Identifier: MONDO:0030608

Genes (1):
- SFTPA1 (surfactant protein A1): moderate (autosomal dominant, ClinGen) PMID:22884059 PMID:26792177; strong (semidominant, PanelApp Australia) PMID:26792177 PMID:28869238
